Pathway: Prednisone Action Pathway
Species: Mus musculus
Database: SMPDB, Enrichment Map gene sets
Identifier: SMP0000440
Note: members projected from human orthologs

Genes (1):
Cyp3a16
